# positive regulation of attachment of spindle microtubules to kinetochore

Organism: Homo sapiens
Source: miEAA, miRPathDB GO Biological process mature

microRNAs (4):
- hsa-miR-5689
- hsa-miR-30a-3p
- hsa-miR-9-5p
- hsa-miR-410-3p
